sialidosis type 1
Homo sapiens, GenCC gene-disease validity submissions

Identifier: MONDO:0019346

Genes (1):
- NEU1 (neuraminidase 1): supportive (autosomal recessive, Orphanet) PMID:14517945
